# glycogen storage disease VII

Organism: Homo sapiens
Source: DISEASES (Jensen lab), knowledge channel; confidence from 1 to 5

A glycogen storage disease that is characterized by exercise intolerance, muscle cramping, exertional myopathy, and compensated hemolysis and that has material basis in homozygous or compound heterozygous mutation in the PFKM gene, which encodes muscle phosphofructokinase, on chromosome 12q13.

Genes annotated directly (1):
- PFKM (phosphofructokinase, muscle): confidence 5, MedlinePlus

Identifier: DOID:11721
Synonyms: glycogenosis 7; Glycogen storage disease 7; glycogen storage disease type VII; GSD7; GSD VII; muscle phosphofructokinase deficiencies
Parent terms: is a autosomal recessive disease; is a glycogen storage disease; is a muscular dystrophy
